# RAB11A

Organism: Homo sapiens
Source: miEAA, miRTarBase mature

microRNAs (3):
hsa-miR-186-5p, hsa-miR-92a-3p, hsa-miR-320a-3p
